# metanephric cap mesenchymal cell proliferation involved in metanephros development

Organism: Mus musculus
Source: Gene Ontology annotations
Aspect: biological process
Evidence codes: IMP mutant phenotype

The multiplication or reproduction of metanephric cap mesenchymal cells, resulting in the expansion of the cell population. A metanephric cap mesenchymal cell is a mesenchymal cell that has condensed with other mesenchymal cells surrounding the ureteric bud tip.

Genes annotated directly (1):
- Osr1 (odd-skipped related transcription factor 1): involved in, IMP PMID:18835385

Identifier: GO:0090094
Parent terms: is a mesenchymal cell proliferation; is a cell proliferation involved in metanephros development; part of metanephric cap morphogenesis
